proprioception
Caenorhabditis elegans, Gene Ontology annotations

The series of events by which an organism senses the position, location, orientation, and movement of the body and its parts. Proprioception is mediated by proprioceptors, sensory nerve terminals found in muscles, tendons, and joint capsules, which give information concerning movements and position of the body. The receptors in the labyrinth are sometimes also considered proprioceptors.

Identifier: GO:0019230
Parent terms: is a sensory perception; part of neuromuscular process controlling posture
Aspect: biological process
Evidence codes: IBA biological aspect of ancestor

Genes annotated directly (2):
- Y51H7BR.7 (Protein stum homolog): involved in, IBA
- Y97E10AL.1 (Protein stum homolog): involved in, IBA
